Disease: Heart Injuries
Species: Homo sapiens
Database: Rat Genome Database disease ontology annotations
Description: General or unspecified injuries to the heart.
Identifier: DOID:9007588
Synonyms: Heart Injury; Traumatic Cardiac Rupture; Traumatic Cardiac Ruptures; Traumatic Heart Rupture; Traumatic Heart Ruptures
Parent terms: is a Thoracic Injuries
Child terms with annotated genes: Acute Heart Injury (4)
Evidence codes: EXP inferred from experiment; ISO sequence orthology

Genes annotated directly (10):
- ALDH2 (aldehyde dehydrogenase 2 family member): EXP from CTD PMID:23500772
- FIS1 (fission, mitochondrial 1): ISO PMID:25677476
- IL1B (interleukin 1 beta): ISO PMID:17719662 | ameliorates, ISO PMID:32084395
- IL6 (interleukin 6): ameliorates, ISO PMID:32084395
- MIRLET7F2 (microRNA let-7f-2): ISO from CTD PMID:31570982
- MYL1 (myosin light chain 1): EXP from CTD PMID:19854236
- OPA1 (OPA1 mitochondrial dynamin like GTPase): ISO PMID:25677476
- TGFB1 (transforming growth factor beta 1): ameliorates, ISO PMID:32084395
- TNF (tumor necrosis factor): ameliorates, ISO PMID:32084395
- TNNT2 (troponin T2, cardiac type): EXP from CTD PMID:19854236

Further genes annotated to more specific terms (4):
CCN1, JUN, MAPK8, MFN1
